Organism: Homo sapiens
Source: Enrichr
Each entry lists genes associated with a disease.

VIRAL INFECTIOUS DISEASE: HLA-B, HLA-A, STAT1, IL10, STAT3, POLR3C, POLR3A
PRIMARY AUTOSOMAL RECESSIVE MICROCEPHALY: STIL, ASPM, CDK5RAP2, KNL1, CEP152, WDR62, MCPH1
PHOSPHORUS METABOLISM DISEASE: CLCN5, PHEX, SLC34A3, FGF23, DMP1, ENPP1
LENNOX-GASTAUT SYNDROME: DNM1, SCN8A, FOXG1, CHD2, SCN1A, STXBP1, GABRB3, ALG13
EMERY-DREIFUSS MUSCULAR DYSTROPHY: SYNE2, SYNE1, FHL1, EMD, TMEM43, LMNA
OCULAR MOTILITY DISEASE: MAFB, TUBB2B, FRMD7, PHOX2A, TUBB3, CHN1, KIF21A
OCULOCUTANEOUS ALBINISM: OCA2, TYRP1, TYR, SLC24A5, MC1R, SLC45A2, LRMDA, DCT
THYROID GLAND CARCINOMA: APOE, CHGB, APOA4, CALCB, APCS, CALCA
ACROCEPHALOSYNDACTYLIA: GLI3, TWIST1, FGFR2, FGFR1, RAB23, MEGF8
MYELOPROLIFERATIVE NEOPLASM: CALR, TET2, STIM1, JAK2, MPL, THPO, ORAI1
AUTOIMMUNE THYROIDITIS: HLA-DRB1, SLC26A4, CTLA4, PTPN22, FOXP3, TG
BLOOD PLATELET DISEASE: MYH9, GP6, STIM1, KAT6B, ITGB3, ITGA2B, NBEAL2
CARPAL TUNNEL SYNDROME: COL5A1, TTR, COL1A1, COL11A1, SH3TC2, GSTM1, IL6R, BGN
CONGENITAL MYOPATHY 4A: ACTA1, TPM2, RYR1, SELENON, TPM3, MYH7
COLOR BLINDNESS: GNAT2, OPN1MW, OPN1LW, CNGB3, OPN1SW, CNGA3, PDE6H, PDE6C
ENDOCRINE GLAND CANCER: APOE, CHGB, APOA4, CALCB, CDC73, APCS, CALCA
PERIPHERAL T-CELL LYMPHOMA: KRT14, KRT1, KRT5, ACTB, ACTG1
PACHYONYCHIA CONGENITA: KRT17, KRT16, KRT6C, KRT6B, KRT6A
HEAD AND NECK CARCINOMA: FAT1, PIK3CA, TP53, CDKN2A, PTEN, NOTCH1, HRAS
SQUAMOUS CELL CARCINOMA: FAT1, PIK3CA, TP53, CDKN2A, PTEN, NOTCH1, HRAS
COMPLETE GENERALIZED LIPODYSTROPHY: KCNJ6, AGPAT2, CAV1, CAVIN1, PCYT1A, BSCL2
COMPLEMENT DEFICIENCY: CD46, CFHR5, THBD, CFB, C3, CFI, CFH, C2
DEMYELINATING DISEASE: HLA-DRB1, IL7R, TNFRSF1A, IL2RA, CYP27B1
FINNISH TYPE AMYLOIDOSIS: CST3, APOE, ACTA2, C3, SERPINA1, APCS, C9, GSN
FAMILIAL NEPHROTIC SYNDROME: PLCE1, LAMB2, NPHS1, NPHS2, WT1
MYOFIBRILLAR MYOPATHY: LDB3, CRYAB, TTN, MYOT, BAG3, DES, FLNC
PROGRESSIVE MYOCLONUS EPILEPSY: EPM2A, PRICKLE1, NHLRC1, SCARB2, CSTB
PSEUDOHERMAPHRODITISM: AMHR2, AR, AMH, SRD5A2, CYP19A1, LHCGR, NR3C1, HSD17B3
MATURE T-CELL AND NK-CELL LYMPHOMA: KRT14, KRT1, KRT5, ACTB, ACTG1
SYSTEMIC MASTOCYTOSIS: TET2, ASXL1, RUNX1, KIT, SRSF2, DNMT3A
THYROID CANCER: APOE, CHGB, APOA4, CALCB, APCS, CALCA
WARFARIN SENSITIVITY: GGCX, VKORC1, CYP2C9, CYP4F2, F9
DEPRESSIVE DISORDER: OPN4, CRY2, PER2, CLOCK, HTR2A, NPAS2
BASAL CELL CARCINOMA: LGALS7, KRT14, KRT1, KRT5, ACTB, ACTG1
INTEGUMENTARY SYSTEM CANCER: LGALS7, KRT14, KRT1, KRT5, ACTB, ACTG1
MULTIPLE EPIPHYSEAL DYSPLASIA: COL9A2, COMP, COL9A1, MATN3, COL9A3, SLC26A2
BORST-JADASSOHN INTRAEPIDERMAL CARCINOMA: KRT14, KRT1, KRT5, ACTB, ACTG1
PIGMENTATION DISEASE: POGLUT1, POFUT1, PSENEN, IKBKG, KRT5
PRIMARY MICROCEPHALY: STIL, ASPM, CDK5RAP2, KNL1, CEP152, WDR62, MCPH1
PRIMARY BACTERIAL INFECTIOUS DISEASE: HLA-DRB1, LTA, TLR2, PACRG, CYP27B1, PRKN, TLR1

Collection: Jensen DISEASES Curated 2025
